# Ethyne

Organism: Homo sapiens
Source: DSigDB
Evidence: text mining of abstracts

Genes named with it (5):
- CFB (complement factor B): PMID 23875620, 22409387, 24582034, 23529823, 23676182, 23614857
- CYLD (CYLD lysine 63 deubiquitinase): PMID 22718495, 21553875, 20358996, 23688273, 23852634, 23345005
- PMP2 (peripheral myelin protein 2): PMID 22779597, 20969362, 24437897, 20649307, 20649311, 21557433
- CXCR1 (C-X-C motif chemokine receptor 1): PMID 21682272, 20376397, 21133448, 22356285, 22615352, 20726617
- PAH (phenylalanine hydroxylase): PMID 20104927, 20589277, 22765760, 22429107, 22339468, 21557589
